Organism: Candida albicans SC5314
Source: Gene Ontology annotations
Aspect: molecular function
Evidence codes: IBA biological aspect of ancestor

Genes annotated directly (1):
- PCT1 (choline-phosphate cytidylyltransferase): enables, IBA

GO term: phosphatidylcholine binding
Binding to a phosphatidylcholine, a glycophospholipid in which a phosphatidyl group is esterified to the hydroxyl group of choline.
Identifier: GO:0031210
Parent terms: is a phospholipid binding; is a cation binding; is a quaternary ammonium group binding
